Gene set: GOBP_REGULATION_OF_PROTEOLYSIS
Species: Mus musculus
Database: MSigDB 2026.2.Mm, GO biological process
Description: regulation of proteolysis
Exact source: GO:0030162

Members (205):
Stfa2, Rhbdd1, Traf3, Nr1h3, Snx9, Serpine2, Eppin, Fgfr4, Bad, Tm4sf20, Serpina1b, Mbl2, Tnf, Tmem98, Chac1, Spop, Serpinb13, Timm17a, Cpb2, Svbp, Casp8, Adam8, Spock3, App, Rhobtb3,
Tdpoz4, Ide, Cstdc5, Renbp, Hdac6, Timp2, Tdpoz9, Prelid1, Cdh1, Serpina1a, Clec3b, Serpinb8, Gm36368, Serpinb1b, Csta2, Inpp5b, Thbs1, Cstdc6, Perp, Stfa1, Ogt, Cwh43, Kng1, Pacsin3, Fbxw11,
Tdpoz5, Rps6ka2, Nr1h2, Vsir, Bag6, Gas1, Rab23, Ecm1, Usp17le, Adra2a, Glg1, Asph, Nrdc, Ift52, Btrc, Cln3, Plat, Cd46, Tdpoz2, F2, Ppp1r15a, Serpine1, Capn3, Timp4, Timp1,
Bag2, Hdac2, Ptpn3, Stfa2l1, Nlrc4, Rcn3, Ccbe1, Meltf, Spon1, Tbc1d10a, Csta3, Timp3, Spink2, Stfa3, Ctla2a, Sufu, Prkacb, Spink7, Serpina1e, Plk1, Prss22, Trp53, Sh3d19, Ifng, Parl,
Ift88, Tnfrsf1b, Il10, Cntn2, Akirin2, Hspa8, Gapdh, Ep300, Il1b, Hpse, Cst3, Eno1, Tdpoz1, Plaur, Anxa2, Psenen, Cyfip2, Tspan15, Cav1, Vtn, Il1r2, Tdpoz8, Furin, Mmp2, Ctnnd1,
C2cd3, Aurkaip1, Ubxn2a, Cstdc4, Apoe, Nedd8, Tank, Serpinf2, Myh9, Akt1, Astl, Acp4, Plau, Bak1, Mdm2, Nkd2, Trim32, Adam9, Plgrkt, Rnf139, Src, Ctsz, Serpina1d, Serpinb7, Tspan5,
Fetub, Cfl1, Ldlrad3, Lrig2, Snx33, Lrrk2, Gsap, Spink1, Spink6, Mmp14, Grn, A2m, Rgma, Wfikkn1, Spopfm3, Pik3r1, Fadd, Rfx4, Hpn, Spink5, Spink12, Spopl, S100a10, Fuz, F12,
Gsn, Tdpoz3, Serpinb1c, Cln6, Tspan17, Crb2, Snx12, Shh, Stub1, Prss37, Tnp1, Angptl8, Serpina5, Oga, Tnp2, Serpinb1a, Sfrp2, Ptpn1, Gsk3b, Cdk5, Notch4, Cstb, Csta1, Antxr1, Ist1,
Cast, Fmr1, Kng2, Gpld1, Prkaca
